Organism: Mus musculus
Source: miEAA, GO Annotations indirect mature

microRNAs (21):
mmu-miR-1192 mmu-miR-129-5p mmu-miR-136-5p mmu-miR-146a-5p mmu-miR-1897-5p mmu-miR-203-3p mmu-miR-24-3p mmu-miR-26a-5p mmu-miR-28b mmu-miR-28c mmu-miR-3057-5p mmu-miR-30e-5p mmu-miR-34b-5p mmu-miR-362-5p mmu-miR-425-5p mmu-miR-495-3p mmu-miR-503-5p mmu-miR-5130 mmu-miR-541-5p mmu-miR-712-5p mmu-miR-9-5p

microRNA set: cellular response to steroid hormone stimulus (GO:0071383)
